Set: CHST5
Species: Homo sapiens
Database: Harmonizome dataset Pathway Commons Protein-Protein Interactions
Description: carbohydrate (N-acetylglucosamine 6-O) sulfotransferase 5. The protein encoded by this gene belongs to the Gal/GalNAc/GlcNAc 6-O-sulfotransferase (GST) family, members of which catalyze the transfer of sulfate to position 6 of galactose (Gal), N-acetylgalactosamine (GalNAc), or N-acetylglucosamine (GlcNAc) residues within proteoglycans, and sulfation of O-linked sugars of mucin-type acceptors. Carbohydrate sulfation plays a critical role in many biologic processes. This gene is predominantly expressed in colon and small intestine. [provided by RefSeq, Aug 2011] (NCBI Entrez Gene Database, 23563)
Link: http://www.ncbi.nlm.nih.gov/gene/23563
Set type: interacting protein
Association: protein-protein associations from low-throughput or high-throughput protein-protein interaction data
Measurement: association by data aggregation

Genes (7):
ACAN FMOD LUM KERA PRELP OMD OGN
